Relations of Homo sapiens CFP in MSigDB transcription factor motif sets, through Pathway Commons

CFP has its expression controlled by ESRRA; RUNX1.